# autosomal dominant intellectual developmental disorder 71 with behavioral abnormalities

Organism: Danio rerio
Source: Alliance of Genome Resources disease annotations
Evidence codes: IEA electronic annotation

An autosomal dominant intellectual developmental disorder characterized by global developmental delay with hypotonia, speech delay, and variably impaired cognitive development that has material basis in heterozygous mutation in the RFX7 gene on chromosome 15q21.

Associated genes (1):
- rfx7a (regulatory factor X7a): implicated via orthology, IEA based on RFX7 (Hsa)

Identifier: DOID:0061044
Synonyms: autosomal dominant intellectual developmental disorder 71; MRD71
Parent terms: is a autosomal dominant intellectual developmental disorder
